# meiotic spindle midzone

Organism: Canis lupus familiaris
Source: Gene Ontology annotations
Aspect: cellular component
Evidence codes: IBA biological aspect of ancestor; IEA electronic annotation

The area in the center of the meiotic spindle where the spindle microtubules from opposite poles overlap.

Genes annotated directly (1):
- INCENP (inner centromere protein): is active in, IBA | located in, IEA

Identifier: GO:1990385
Parent terms: is a spindle midzone; part of meiotic spindle
